BRF2 (BRF2 general transcription factor IIIB subunit)
Homo sapiens, ChEA3 tissue library, fibroblast

Content: genes co-expressed with the factor in samples of this tissue

Co-expressed genes (300):
ATP6V1C2, LDLRAD2, CAPN12, RPLP1, RPS28, RPL34, UQCRB, ATP5MG, RPL17-C18orf32, HEBP2, HOXC9, ARPC5L, DEGS2, TAF10, UQCC2, RPS26, RPL35A, ATP5F1E, DLEC1, SEC62, CATSPERH, AGBL5, ERP29, SUPT4H1, MCMDC2,
AL928654.7, DDTL, MXD3, CYP21A2, RAD9A, CCDC74BP1, CNTD1, FSCN3, PPT2-EGFL8, SLC7A10, CIMIP2A, GS1-393G12.13, PRICKLE4, IL18BP, LMO4, LSMEM2, EIF2S2, YIPF2, TMEM79, B3GNT4, BRI3, CLVS1, BRICD5, RPL38, CHCHD1,
CD72, ATOX1, PTCD1, XXBAC-BCX105D18.9, CXCR5, PLTP, TMEM223, DOC2A, FUZ, ECI1, MRPL51, CASKIN1, CHRNE, SNRNP35, CMTM7, GPR62, BRK1, COMMD6, ACOT13, LCMT2, RP11-574K11.31, GTF2H5, EME1, RNASEH2C, NDUFAF3,
GCC1, PHYKPL, RP11-315D16.2, MMP24, RABEPK, ZBTB7A, CCDC107, JMJD8, MRNIP, PTPMT1, PLD4, NSA2, NPRL3, ING2, RNASEK-C17orf49, CCDC59, RP3-406A7.3, BOLA2, CIDEB, ARG2, TMEM184A, CISD3, RRAGC, TREH, SLA2,
ZNF428, DNAJC30, SMDT1, SNX22, DGCR6, ATP2A1, P2RY11, CCDC34, NDUFA6, ATP6V0E1, KB-1027C11.4, TMEM98, RP11-345J4.5, MEA1, DMAC1, ELOB, RPL3P4, ALKBH7, NENF, MT-ND6, FAM149B1, FAM110A, COA8, CCDC174, DGAT1,
RWDD1, RPL37A, AD000671.6, MAMDC4, RP11-432F4.2, DNASE2, PTRH1, UBXN11, MESD, PIPSL, MTND6P4, RP11-542C16.2, NDUFA2, RP11-47I22.4, PCSK7, PLAC9, TMEM258, MRPL52, CABP7, RMND5B, SRPK2P1, EMG1, LTO1, RNF187, RP11-54D18.4,
TXNL4A, RSPH9, POLR2F, EIF5B, LIMD2, PLEKHO1, NSL1, TBCA, COX6C, PLP2, CWC15, SERF2, CCDC25, EMC3, NKX6-2, COX17, STIMATE-MUSTN1, RPL36, CNPY2, EIF2S2P4, C1D, UQCRQ, LRRC69, CWF19L2, WDR83,
COX19, P2RX5-TAX1BP3, IFITM10, MMACHC, GRIP2, RPL36A, RPL36AL, STAB1, MGMT, CD63, DHRS7B, NDUFA3, TOLLIP, RPL13, MSRB2, ADI1, ORMDL2, EIF5AL1, POLR2E, TMEM11, BLOC1S1, DNLZ, PSMD8, RPS27L, UPF3AP3,
TRAPPC5, HSPE1P2, C15orf61, DALRD3, FDX2, HYPK, AP4M1, ELOC, PHKG1, OGG1, HINT1, DNAJC1, FUNDC2, RPL23AP95, SNRPB2, YWHAB, RP11-561B11.2, TIMM13, DHRSX, UQCC5, SERF1A, RP9P, UBE2F, RPL32, EME2,
TRAPPC4, CSNK2B, TOMM22, RP1-37E16.12, ZNF302, DNAJB7, BAIAP3, GGACT, TMA16, ZNF385C, RER1, RPL14, SPINK9, RNF39, COMMD5, TRMT112, ARL14EP, METRN, NDUFA1, SRP72, NUPR1, TPT1, ELOCP28, EIF3J, UQCR11,
NTMT1, RPL31, CISD1, A1BG, GTF2F2, SNRPD1, RP11-468E2.2, NACA4P, MRPS21, SNU13, AC007192.4, RP11-468E2.4, FDX1, COMMD1, ITFG2, TMA7, MPHOSPH8, NSUN5P2, UQCRFS1, RP11-341D18.2, GGNBP2, AC027612.6, CNNM2, PSMG4, POLE4,
UBE2D2, NCALD, ZDHHC14, LRRC75A, GADD45GIP1, MICOS10, SDHAF2, CLEC2B, CTD-2192J16.22, C17orf67, POLR1G, SELENOH, CAMK2N1, NDUFS6, JAGN1, EIF4A1P13, TEN1-CDK3, KANK3, GATC, DYNC1I2, PSMC2, KGD4, SPAG8, FTH1, RAB24
